# Head And Neck Squamous Cell, Neck, Head And Neck Squamous Cell Carcinoma

Organism: Homo sapiens
Source: CellMarker 2.0
Tissue: Neck
Condition: Head And Neck Squamous Cell Carcinoma

Marker genes (1):
- SOX2 (SRY-box transcription factor 2): review (PMID 34880227)

Papers: A predominant enhancer co-amplified with the SOX3 oncogene is necessary and sufficient for its expression in squamous cancer. Nature communications 2021 (PMID 34880227)
